Organism: Arabidopsis thaliana
Source: Gene Ontology annotations
Aspect: molecular function
Evidence codes: IBA biological aspect of ancestor; IEA electronic annotation; IMP mutant phenotype; ISS sequence or structural similarity

Genes annotated directly (4):
- AT4G16155 (dihydrolipoamide dehydrogenase): enables, IEA; IBA
- LPD1 (lipoamide dehydrogenase 1): enables, IEA; IBA; ISS PMID:11056213
- mtLPD1 (mitochondrial lipoamide dehydrogenase 1): enables, IEA; IBA
- mtLPD2 (lipoamide dehydrogenase 2): enables, IMP PMID:11598235; IEA; IBA

GO term: dihydrolipoyl dehydrogenase (NADH) activity
Catalysis of the reaction: N(6)-[(R)-dihydrolipoyl]-L-lysyl-[protein] + NAD+ = N(6)-[(R)-lipoyl]-L-lysyl-[protein] + NADH + H+.
Identifier: GO:0004148
Parent terms: is a oxidoreductase activity, acting on a sulfur group of donors, NAD(P) as acceptor
